Organism: Homo sapiens
Source: HGNC gene groups

Members (2):
- RIMKLA
- RIMKLB

Gene group: Ribosomal modification protein rimK like family (RIMKL)
Mammalian genomes contain two genes homologous to Escherichia coli RIMK, which ligates glutamates to the C terminus of ribosomal protein S6. One of them, named RIMKLA, is almost exclusively expressed in the CNS, whereas RIMKLB, which shares 65% sequence identity with RIMKLA, is expressed in CNS and testis. RIMKLA catalyzes the ATP-dependent synthesis of N-acetylaspartylglutamate (NAAG), the most abundant dipeptide present in vertebrate central nervous system (CNS), from N-acetylaspartate and l-glutamate. RIMKLB catalyzes this reaction as well as the synthesis of β-citrylglutamate, a structural analogue of NAAG present in testis and immature brain. References: PMID:20657015.
Identifier: HGNC group 3753
